Kabuki syndrome
Homo sapiens, Enrichr library Jensen DISEASES

Set type: genes associated with a disease
Resource: http://diseases.jensenlab.org/

Genes (29):
ACOT9, ASH2L, CD300A, DECR1, DUS2, FGFR3, FMO1, FMO2, GLYCTK, GUCY1A2, KDM6A, KMT2D, MACROD2, MAMDC2, MLL4, NDUFAF3, NOP2, PALS1, PDE12, RBBP5, RBM25, SNORA44, TAOK3, TUBA3C, UCK1,
UHMK1, UTY, WDR5, XIST
